# Deferoxamine

Organism: Homo sapiens
Source: Harmonizome dataset CTD Gene-Chemical Interactions
Set type: chemical
Association: gene-chemical associations by manual literature curation
Measurement: association by literature curation

Genes (104):
- CASP12 (caspase 12 (gene/pseudogene))
- PDHB (pyruvate dehydrogenase E1 subunit beta)
- P4HA1 (prolyl 4-hydroxylase subunit alpha 1)
- ICAM1 (intercellular adhesion molecule 1)
- MAPK1 (mitogen-activated protein kinase 1)
- MYC (MYC proto-oncogene, bHLH transcription factor)
- LEP (leptin)
- TPD52L1 (TPD52 like 1)
- CASP8 (caspase 8)
- IL6 (interleukin 6)
- CD36 (CD36 molecule (CD36 blood group))
- SLC2A1 (solute carrier family 2 member 1)
- FTMT (ferritin mitochondrial)
- TP53 (tumor protein p53)
- EGLN1 (egl-9 family hypoxia inducible factor 1)
- SIRT1 (sirtuin 1)
- CAT (catalase)
- BAX (BCL2 associated X, apoptosis regulator)
- HSPD1 (heat shock protein family D (Hsp60) member 1)
- CCND3 (cyclin D3)
- CYP3A4 (cytochrome P450 family 3 subfamily A member 4)
- EPO (erythropoietin)
- RB1 (RB transcriptional corepressor 1)
- PDGFRB (platelet derived growth factor receptor beta)
- EPAS1 (endothelial PAS domain protein 1)
- HSPA1A (heat shock protein family A (Hsp70) member 1A)
- CASP3 (caspase 3)
- MMP2 (matrix metallopeptidase 2)
- COX4I1 (cytochrome c oxidase subunit 4I1)
- CCNB1 (cyclin B1)
- SELE (selectin E)
- EDN1 (endothelin 1)
- IREB2 (iron responsive element binding protein 2)
- MCL1 (MCL1 apoptosis regulator, BCL2 family member)
- DDIT3 (DNA damage inducible transcript 3)
- FTH1 (ferritin heavy chain 1)
- ATF1 (activating transcription factor 1)
- MAPK9 (mitogen-activated protein kinase 9)
- CDKN1A (cyclin dependent kinase inhibitor 1A)
- ERP29 (endoplasmic reticulum protein 29)
- MAPK3 (mitogen-activated protein kinase 3)
- CYP2E1 (cytochrome P450 family 2 subfamily E member 1)
- OLR1 (oxidized low density lipoprotein receptor 1)
- CCND1 (cyclin D1)
- MAPK8 (mitogen-activated protein kinase 8)
- ARHGDIA (Rho GDP dissociation inhibitor alpha)
- TFRC (transferrin receptor)
- ACTA2 (actin alpha 2, smooth muscle)
- AQP4 (aquaporin 4)
- HMOX1 (heme oxygenase 1)
- CCNE1 (cyclin E1)
- APP (amyloid beta precursor protein)
- GLO1 (glyoxalase I)
- CCNA2 (cyclin A2)
- TET2 (tet methylcytosine dioxygenase 2)
- SOD2 (superoxide dismutase 2)
- SLC6A2 (solute carrier family 6 member 2)
- VDAC2 (voltage dependent anion channel 2)
- MRPS9 (mitochondrial ribosomal protein S9)
- CKB (creatine kinase B)
- DIO2 (iodothyronine deiodinase 2)
- NOS2 (nitric oxide synthase 2)
- KDM3A (lysine demethylase 3A)
- PPIA (peptidylprolyl isomerase A)
- RACK1 (receptor for activated C kinase 1)
- BECN1 (beclin 1)
- PDGFB (platelet derived growth factor subunit B)
- KDM1A (lysine demethylase 1A)
- ARNT (aryl hydrocarbon receptor nuclear translocator)
- PLAGL2 (PLAG1 like zinc finger 2)
- HIF3A (hypoxia inducible factor 3 subunit alpha)
- MMP1 (matrix metallopeptidase 1)
- ACO2 (aconitase 2)
- NDRG1 (N-myc downstream regulated 1)
- TRAP1 (TNF receptor associated protein 1)
- VCAM1 (vascular cell adhesion molecule 1)
- SLC11A2 (solute carrier family 11 member 2)
- PGK1 (phosphoglycerate kinase 1)
- AKT1 (AKT serine/threonine kinase 1)
- CCND2 (cyclin D2)
- ATM (ATM serine/threonine kinase)
- ELANE (elastase, neutrophil expressed)
- CREB1 (cAMP responsive element binding protein 1)
- TNF (tumor necrosis factor)
- MAP3K5 (mitogen-activated protein kinase kinase kinase 5)
- LCN2 (lipocalin 2)
- KDM4A (lysine demethylase 4A)
- VEGFA (vascular endothelial growth factor A)
- CXCL8 (C-X-C motif chemokine ligand 8)
- CAV1 (caveolin 1)
- PTGS2 (prostaglandin-endoperoxide synthase 2)
- GSR (glutathione-disulfide reductase)
- CTNNB1 (catenin beta 1)
- HIF1A (hypoxia inducible factor 1 subunit alpha)
- ANXA3 (annexin A3)
- TLR4 (toll like receptor 4)
- PRKCD (protein kinase C delta)
- SP1 (Sp1 transcription factor)
- VHL (von Hippel-Lindau tumor suppressor)
- CDK2 (cyclin dependent kinase 2)
- MAP1LC3A (microtubule associated protein 1 light chain 3 alpha)
- ACO1 (aconitase 1)
- FTL (ferritin light chain)
- GAPDH (glyceraldehyde-3-phosphate dehydrogenase)

Link: http://ctdbase.org/detail.go?type=chem&acc=D003676
